Compound: Chloranil
Species: Homo sapiens
Database: DSigDB
Evidence: PubChem bioassay activity

Targets (23):
- AHR (aryl hydrocarbon receptor): Potency 24.2376 uM; AhR Potency (uM) 34.2365 uM; AhR Potency (uM) 56.6142 uM; Potency 61.1306 uM
- ALDH1A1 (aldehyde dehydrogenase 1 family member A1): Potency 0.3981 uM; Potency 1.0 uM
- ALOX15 (arachidonate 15-lipoxygenase): Potency 0.1585 uM
- AR (androgen receptor): Potency 30.6379 uM; Potency 34.2365 uM; AR Potency (uM) 35.7211 uM
- CYP19A1 (cytochrome P450 family 19 subfamily A member 1): Potency 9.6491 uM; Potency 9.6885 uM
- CYP3A4 (cytochrome P450 family 3 subfamily A member 4): Potency 1.9953 uM
- ESR1 (estrogen receptor 1): Potency 25.1189 uM; Potency 43.6519 uM; Ratio Potency (uM) 47.1227 uM; Ratio Potency (uM) 47.1342 uM
- GAPDH (glyceraldehyde-3-phosphate dehydrogenase)
- GNAI1 (G protein subunit alpha i1)
- HPGD (15-hydroxyprostaglandin dehydrogenase): Potency 0.8913 uM; Potency 2.8184 uM
- HSPB1 (heat shock protein family B (small) member 1): Ratio Potency (uM) 9.40221 uM; Ratio Potency (uM) 26.4083 uM
- KCNH2 (potassium voltage-gated channel subfamily H member 2): Potency 44.6684 uM
- MAPK1 (mitogen-activated protein kinase 1): Potency 10.0 uM
- MAPT (microtubule associated protein tau): Potency 1.4125 uM
- NFE2L2 (NFE2 like bZIP transcription factor 2): Potency 26.6032 uM
- NR1H4 (nuclear receptor subfamily 1 group H member 4): Ratio Potency (uM) 12.781 uM
- NR3C1 (nuclear receptor subfamily 3 group C member 1): Potency 30.8956 uM
- PPARD (peroxisome proliferator activated receptor delta): Potency 12.5893 uM
- PTGER2 (prostaglandin E receptor 2)
- RGS12 (regulator of G protein signaling 12)
- TDP1 (tyrosyl-DNA phosphodiesterase 1): Potency 2.9093 uM; Potency 4.6109 uM
- TP53 (tumor protein p53): Potency 5.0119 uM
- VDR (vitamin D receptor): Potency 0.7079 uM
